Urachal cancer
Homo sapiens, DisGeNET, all sources

UMLS: C2931202
Class: Disease or Syndrome

Score below 0.1, mostly text-mined (19):
- BRAF (B-Raf proto-oncogene, serine/threonine kinase)
- CEACAM5 (CEA cell adhesion molecule 5)
- CEACAM3 (CEA cell adhesion molecule 3)
- CEACAM7 (CEA cell adhesion molecule 7)
- EGFR (epidermal growth factor receptor)
- FUT4 (fucosyltransferase 4)
- GATA3 (GATA binding protein 3)
- KRAS (KRas proto-oncogene, GTPase)
- PIK3CA (phosphatidylinositol-4,5-bisphosphate 3-kinase catalytic subunit alpha)
- PIK3CB (phosphatidylinositol-4,5-bisphosphate 3-kinase catalytic subunit beta)
- PIK3CD (phosphatidylinositol-4,5-bisphosphate 3-kinase catalytic subunit delta)
- PIK3CG (phosphatidylinositol-4,5-bisphosphate 3-kinase catalytic subunit gamma)
- PSG2 (pregnancy specific beta-1-glycoprotein 2)
- RAF1 (Raf-1 proto-oncogene, serine/threonine kinase)
- ZHX2 (zinc fingers and homeoboxes 2)
- AMACR (alpha-methylacyl-CoA racemase)
- CD274 (CD274 molecule)
- MUC16 (mucin 16, cell surface associated)
- LOC110806263
